Gene list: Oxygen
Species: Homo sapiens
Database: Harmonizome dataset HMDB Metabolites of Enzymes
Description: A chalcogen that has formula O. (Chemical Entities of Biological Interest Ontology, CHEBI_25805)
Link: http://www.hmdb.ca/metabolites/HMDB01377
Set type: metabolite
Association: protein-metabolite associations by manual literature curation
Measurement: association by literature curation

Genes (194):
CH25H, MAOA, COX6C, ADI1, AGMO, XDH, CYP11B1, CYP2A6, CYP2C9, PTGS1, P3H1, COX7B, TET3, HBG2, PAH, CYP4F22, COX6A1, FMO6P, LOXL2, CYP3A4, CYP3A7, CYP1A1, HAO1, CYP17A1, BCO2,
MSMO1, HMOX2, CYP2J2, GFER, RIOX1, CYP4F8, DHODH, FMO1, CP, MICAL1, PNPO, CYP7B1, GGCX, ALOX5, SMOX, TET1, P3H3, KDM2B, LOX, P4HA1, DBH, DAO, KDM2A, CYP19A1, CYP2R1,
TH, CAT, HPD, PIPOX, PTGS2, CYP51A1, HAO2, CYP21A2, COX8A, CYP2A13, DUOX2, PPOX, COX4I2, P4HA2, ALOX12, PLOD3, PAM, PHYH, P4HTM, P4HA3, CYP27B1, CYP27A1, AOC3, FAXDC2, NSDHL,
CYP46A1, CYP4Z1, CPOX, CYP4A22, TYR, TPH1, TDO2, CYP24A1, CYP2D6, TET2, DDO, FMO5, CYP2S1, COX4I1, NOS2, MAOB, RIOX2, SOD1, PAOX, COX7C, ASPH, COX6B2, HAAO, SCD, CYP4F12,
CYP4B1, CYP2C8, CYP2A7, QSOX1, IDO2, SOD2, CYP11B2, ADO, HSD17B7, EGLN1, DUOX1, COX7A1, HBA1, CYP39A1, FTH1, IDO1, ACOX1, ALOX15B, ALKBH1, PHF8, CYP2B6, HMOX1, AOX1, PLOD1, HBB,
CYP11A1, CYP1A2, ACOX3, TPH2, SUOX, CYP20A1, COQ6, HIF1AN, FTMT, FXN, CYP4X1, FMO3, MICAL3, COX6A2, PRDX6, COX7B2, COX7A2L, ALOX15, SC5D, KDM8, PIR, MICAL2, QSOX2, AOC2, CYP4F2,
COX8C, P3H2, CDO1, CYP2C18, CYP3A5, NOS1, COX5B, FMO4, COX6B1, CYP4F3, ALKBH2, KMO, CYP7A1, PLOD2, SOD3, TMLHE, DOHH, SQLE, NGB, CYP2C19, CYP1B1, CYP4F11, CYP8B1, HBD, CYP3A43,
MB, FMO2, NOS3, PCYOX1, HGD, EGLN3, COX7A2, SCD5, IL4I1, CYP2F1, CYP2U1, CYP2E1, CYGB, MIOX, BBOX1, CYP4A11, BCO1, EGLN2, COQ7
